tocainide
Homo sapiens, DSigDB

Evidence: approved drug, PubChem bioassay activity

Targets (1):
- NLRP3 (NLR family pyrin domain containing 3)
